Pentose and glucuronate interconversions
Homo sapiens, miEAA, KEGG mature

microRNAs (348):
hsa-let-7b-5p, hsa-miR-101-3p, hsa-miR-106b-5p, hsa-miR-10a-5p, hsa-miR-10b-5p, hsa-miR-1206, hsa-miR-1207-5p, hsa-miR-122-5p, hsa-miR-1226-3p, hsa-miR-1228-3p, hsa-miR-1229-3p, hsa-miR-1237-3p, hsa-miR-124-3p, hsa-miR-1244, hsa-miR-1248, hsa-miR-1249-5p, hsa-miR-1255a, hsa-miR-1255b-5p, hsa-miR-1260b, hsa-miR-1265, hsa-miR-1267, hsa-miR-1273h-5p, hsa-miR-1275, hsa-miR-1277-5p, hsa-miR-1285-3p,
hsa-miR-1286, hsa-miR-1287-3p, hsa-miR-1288-5p, hsa-miR-129-5p, hsa-miR-1304-3p, hsa-miR-130b-5p, hsa-miR-133a-3p, hsa-miR-141-5p, hsa-miR-142-3p, hsa-miR-145-5p, hsa-miR-1468-5p, hsa-miR-1470, hsa-miR-148a-3p, hsa-miR-148b-3p, hsa-miR-149-3p, hsa-miR-149-5p, hsa-miR-152-3p, hsa-miR-155-5p, hsa-miR-15a-5p, hsa-miR-15b-5p, hsa-miR-16-5p, hsa-miR-1827, hsa-miR-183-3p, hsa-miR-186-5p, hsa-miR-190a-3p,
hsa-miR-1910-3p, hsa-miR-193b-3p, hsa-miR-193b-5p, hsa-miR-195-5p, hsa-miR-196a-3p, hsa-miR-199a-5p, hsa-miR-204-5p, hsa-miR-211-5p, hsa-miR-2110, hsa-miR-2117, hsa-miR-214-5p, hsa-miR-216a-5p, hsa-miR-216b-5p, hsa-miR-218-5p, hsa-miR-221-5p, hsa-miR-223-5p, hsa-miR-2392, hsa-miR-24-3p, hsa-miR-25-3p, hsa-miR-26b-5p, hsa-miR-297, hsa-miR-302a-5p, hsa-miR-302c-3p, hsa-miR-30a-5p, hsa-miR-30b-3p,
hsa-miR-30c-1-3p, hsa-miR-30c-2-3p, hsa-miR-3120-5p, hsa-miR-3122, hsa-miR-3123, hsa-miR-3129-3p, hsa-miR-3135b, hsa-miR-3136-5p, hsa-miR-3149, hsa-miR-3150a-3p, hsa-miR-3163, hsa-miR-3170, hsa-miR-3177-3p, hsa-miR-3179, hsa-miR-3187-5p, hsa-miR-3194-3p, hsa-miR-32-5p, hsa-miR-325, hsa-miR-329-3p, hsa-miR-335-5p, hsa-miR-338-3p, hsa-miR-339-5p, hsa-miR-342-3p, hsa-miR-342-5p, hsa-miR-345-5p,
hsa-miR-34a-5p, hsa-miR-3611, hsa-miR-3614-5p, hsa-miR-362-3p, hsa-miR-3622b-5p, hsa-miR-363-3p, hsa-miR-3652, hsa-miR-3663-3p, hsa-miR-3664-5p, hsa-miR-367-3p, hsa-miR-367-5p, hsa-miR-3672, hsa-miR-3688-5p, hsa-miR-3689a-3p, hsa-miR-3689b-3p, hsa-miR-3689c, hsa-miR-376c-3p, hsa-miR-378a-5p, hsa-miR-3913-5p, hsa-miR-3919, hsa-miR-3940-3p, hsa-miR-3941, hsa-miR-3945, hsa-miR-409-3p, hsa-miR-424-5p,
hsa-miR-4253, hsa-miR-4264, hsa-miR-4271, hsa-miR-4273, hsa-miR-4281, hsa-miR-4282, hsa-miR-4284, hsa-miR-4294, hsa-miR-431-5p, hsa-miR-4310, hsa-miR-4318, hsa-miR-433-3p, hsa-miR-4421, hsa-miR-4423-5p, hsa-miR-4430, hsa-miR-4433a-3p, hsa-miR-4436b-5p, hsa-miR-4439, hsa-miR-4443, hsa-miR-4446-5p, hsa-miR-4452, hsa-miR-4455, hsa-miR-4469, hsa-miR-4474-3p, hsa-miR-4477a,
hsa-miR-449b-3p, hsa-miR-450a-1-3p, hsa-miR-450a-2-3p, hsa-miR-4511, hsa-miR-4514, hsa-miR-452-5p, hsa-miR-4522, hsa-miR-4524a-5p, hsa-miR-4524b-5p, hsa-miR-4536-3p, hsa-miR-4640-5p, hsa-miR-4643, hsa-miR-4645-3p, hsa-miR-4665-5p, hsa-miR-4666a-5p, hsa-miR-4667-3p, hsa-miR-4676-3p, hsa-miR-4692, hsa-miR-4693-5p, hsa-miR-4704-5p, hsa-miR-4709-5p, hsa-miR-4717-3p, hsa-miR-4722-3p, hsa-miR-4725-3p, hsa-miR-4726-5p,
hsa-miR-4728-5p, hsa-miR-4736, hsa-miR-4753-3p, hsa-miR-4755-3p, hsa-miR-4755-5p, hsa-miR-4762-5p, hsa-miR-4763-3p, hsa-miR-4768-3p, hsa-miR-4778-3p, hsa-miR-4789-5p, hsa-miR-4793-3p, hsa-miR-4797-3p, hsa-miR-483-3p, hsa-miR-484, hsa-miR-494-3p, hsa-miR-497-5p, hsa-miR-5006-3p, hsa-miR-500a-3p, hsa-miR-501-3p, hsa-miR-5011-5p, hsa-miR-502-3p, hsa-miR-503-5p, hsa-miR-504-3p, hsa-miR-508-5p, hsa-miR-5088-3p,
hsa-miR-5093, hsa-miR-510-3p, hsa-miR-510-5p, hsa-miR-511-3p, hsa-miR-512-5p, hsa-miR-513a-5p, hsa-miR-513b-5p, hsa-miR-516a-3p, hsa-miR-516b-3p, hsa-miR-5189-3p, hsa-miR-5189-5p, hsa-miR-5193, hsa-miR-520f-3p, hsa-miR-541-5p, hsa-miR-548a-3p, hsa-miR-548ao-5p, hsa-miR-548ar-3p, hsa-miR-548ax, hsa-miR-548az-3p, hsa-miR-548b-3p, hsa-miR-548e-3p, hsa-miR-548f-3p, hsa-miR-548u, hsa-miR-5583-5p, hsa-miR-5584-3p,
hsa-miR-5585-5p, hsa-miR-567, hsa-miR-568, hsa-miR-5689, hsa-miR-5690, hsa-miR-5691, hsa-miR-5698, hsa-miR-5699-3p, hsa-miR-570-3p, hsa-miR-574-5p, hsa-miR-603, hsa-miR-6089, hsa-miR-612, hsa-miR-623, hsa-miR-627-3p, hsa-miR-628-3p, hsa-miR-646, hsa-miR-648, hsa-miR-6500-3p, hsa-miR-6501-5p, hsa-miR-6508-3p, hsa-miR-6509-3p, hsa-miR-6510-3p, hsa-miR-6511a-5p, hsa-miR-6512-3p,
hsa-miR-6513-5p, hsa-miR-6514-3p, hsa-miR-6515-5p, hsa-miR-656-3p, hsa-miR-660-3p, hsa-miR-661, hsa-miR-6720-5p, hsa-miR-6727-3p, hsa-miR-6732-3p, hsa-miR-6747-3p, hsa-miR-6749-3p, hsa-miR-6751-5p, hsa-miR-6752-5p, hsa-miR-6760-5p, hsa-miR-6763-5p, hsa-miR-6778-3p, hsa-miR-6779-5p, hsa-miR-6780a-5p, hsa-miR-6780b-5p, hsa-miR-6785-5p, hsa-miR-6788-5p, hsa-miR-6791-3p, hsa-miR-6797-5p, hsa-miR-6799-5p, hsa-miR-6803-5p,
hsa-miR-6804-3p, hsa-miR-6805-3p, hsa-miR-6808-5p, hsa-miR-6810-5p, hsa-miR-6811-3p, hsa-miR-6817-3p, hsa-miR-6821-5p, hsa-miR-6829-3p, hsa-miR-6832-3p, hsa-miR-6835-5p, hsa-miR-6836-3p, hsa-miR-6838-5p, hsa-miR-6842-5p, hsa-miR-6847-3p, hsa-miR-6849-3p, hsa-miR-6855-5p, hsa-miR-6857-5p, hsa-miR-6860, hsa-miR-6861-3p, hsa-miR-6862-5p, hsa-miR-6864-3p, hsa-miR-6864-5p, hsa-miR-6867-5p, hsa-miR-6873-3p, hsa-miR-6875-3p,
hsa-miR-6878-5p, hsa-miR-6883-5p, hsa-miR-6888-3p, hsa-miR-6890-5p, hsa-miR-6893-5p, hsa-miR-7106-5p, hsa-miR-7108-5p, hsa-miR-7109-5p, hsa-miR-7110-3p, hsa-miR-7110-5p, hsa-miR-7150, hsa-miR-7156-5p, hsa-miR-7157-5p, hsa-miR-7161-5p, hsa-miR-7162-5p, hsa-miR-744-3p, hsa-miR-744-5p, hsa-miR-7515, hsa-miR-760, hsa-miR-766-3p, hsa-miR-767-5p, hsa-miR-7703, hsa-miR-7977, hsa-miR-8055, hsa-miR-8066,
hsa-miR-8068, hsa-miR-8073, hsa-miR-8081, hsa-miR-8485, hsa-miR-873-3p, hsa-miR-875-3p, hsa-miR-887-5p, hsa-miR-889-3p, hsa-miR-890, hsa-miR-891a-3p, hsa-miR-892a, hsa-miR-892c-3p, hsa-miR-9-3p, hsa-miR-9-5p, hsa-miR-922, hsa-miR-924, hsa-miR-92a-3p, hsa-miR-92b-3p, hsa-miR-939-3p, hsa-miR-940, hsa-miR-942-5p, hsa-miR-943, hsa-miR-98-5p
